PIK3R4
Homo sapiens, miEAA, NPInter mature

microRNAs (3):
hsa-miR-1226-3p, hsa-miR-26a-2-3p, hsa-miR-503-3p
